Organism: Rattus norvegicus
Source: Rat Genome Database disease ontology annotations
Evidence codes: ISO sequence orthology

Genes annotated directly (2):
- RT1-Ba (RT1 class II, locus Ba): susceptibility, ISO PMID:11179016
- RT1-Bb (RT1 class II, locus Bb): susceptibility, ISO PMID:11179016

Disease: Cataplexy and Narcolepsy
Narcolepsy with cataplexy is a sleep disorder characterized by excessive day-time sleepiness associated with uncontrollable sleep urges and cataplexy (loss of muscle tone often triggered by pleasant emotions).
Identifier: DOID:9004136
Synonyms: narcolepsy-cataplexy syndrome; narcolepsy-cataplexy syndromes; narcolepsy with cataplexy
Parent terms: is a narcolepsy; is a Cataplexy
